Pathway: PID_ARF_3PATHWAY
Species: Rattus norvegicus
Database: MSigDB C2, Enrichment Map gene sets
Note: members projected from human orthologs

Genes (16):
- Ap2m1 (adaptor related protein complex 2 subunit mu 1)
- Arf1 (ARF GTPase 1)
- Arfgap1 (ARF GTPase activating protein 1)
- Arfip2 (ARF interacting protein 2)
- Asap1 (ArfGAP with SH3 domain, ankyrin repeat and PH domain 1)
- Cd4 (Cd4 molecule)
- Clta (clathrin, light chain A)
- Cltb (clathrin, light chain B)
- Cyth2 (cytohesin 2)
- Gbf1 (golgi brefeldin A resistant guanine nucleotide exchange factor 1)
- Gga3 (golgi associated, gamma adaptin ear containing, ARF binding protein 3)
- Gosr2 (golgi SNAP receptor complex member 2)
- Kdelr1 (KDEL endoplasmic reticulum protein retention receptor 1)
- Pld2 (phospholipase D2)
- Rac1 (Rac family small GTPase 1)
- Uso1 (USO1 vesicle transport factor)
